HEY1 (hes related family bHLH transcription factor with YRPW motif 1) (part 4 of 4)
Homo sapiens, TFLink, small- and large-scale evidence

Targets, continued:
SLC2A13, SLC2A14, SLC2A2, SLC2A3, SLC2A4, SLC2A4RG, SLC2A5, SLC2A6, SLC2A8, SLC2A9, SLC30A1, SLC30A10, SLC30A3, SLC30A5, SLC30A6, SLC30A7, SLC30A9, SLC31A1, SLC31A2, SLC33A1, SLC33A2, SLC34A1, SLC35A1, SLC35A2, SLC35A3,
SLC35A4, SLC35A5, SLC35B1, SLC35B2, SLC35B3, SLC35B4, SLC35C1, SLC35D1, SLC35D2, SLC35D4, SLC35E1, SLC35E2A, SLC35E2B, SLC35E3, SLC35E4, SLC35F2, SLC35F5, SLC35F6, SLC35G1, SLC35G2, SLC35H1, SLC36A1, SLC36A4, SLC37A1, SLC37A3,
SLC38A1, SLC38A10, SLC38A11, SLC38A12, SLC38A2, SLC38A3, SLC38A4, SLC38A5, SLC38A6, SLC38A7, SLC38A9, SLC39A1, SLC39A10, SLC39A11, SLC39A13, SLC39A14, SLC39A3, SLC39A4, SLC39A5, SLC39A6, SLC39A7, SLC39A8, SLC39A9, SLC3A2, SLC40A1,
SLC41A1, SLC41A2, SLC41A3, SLC43A1, SLC43A2, SLC43A3, SLC44A1, SLC44A2, SLC44A3, SLC44A4, SLC45A4, SLC46A1, SLC46A3, SLC47A1, SLC48A1, SLC49A3, SLC49A4, SLC4A11, SLC4A1AP, SLC4A2, SLC4A5, SLC4A7, SLC4A8, SLC50A1, SLC51A,
SLC51B, SLC52A2, SLC5A10, SLC5A11, SLC5A2, SLC5A3, SLC5A6, SLC5A9, SLC60A1, SLC60A2, SLC61A1, SLC66A1, SLC66A2, SLC66A3, SLC67A1, SLC67A2, SLC68A1, SLC6A11, SLC6A12, SLC6A13, SLC6A14, SLC6A19, SLC6A4, SLC6A6, SLC6A8,
SLC6A9, SLC71A1, SLC71A2, SLC71A3P, SLC75A1, SLC7A1, SLC7A11, SLC7A2, SLC7A5, SLC7A6, SLC7A6OS, SLC7A7, SLC7A9, SLC8A2, SLC8B1, SLC9A1, SLC9A2, SLC9A5, SLC9A6, SLC9A7, SLC9A8, SLC9B1, SLC9B2, SLC9C2, SLC9D1,
SLCO1A2, SLCO2A1, SLCO2B1, SLCO3A1, SLCO4A1, SLCO4C1, SLF1, SLF2, SLFN13, SLFN5, SLIRP, SLIRP-OT1, SLK, SLMAP, SLTM, SLU7, SLX4, SLX4IP, SLX9, SMAD1, SMAD2, SMAD3, SMAD4, SMAD5, SMAD6,
SMAD7, SMAGP, SMAP1, SMAP2, SMARCA1, SMARCA2, SMARCA4, SMARCA5, SMARCAD1, SMARCAL1, SMARCB1, SMARCC1, SMARCC2, SMARCD1, SMARCD2, SMARCE1, SMC1A, SMC1B, SMC2, SMC3, SMC4, SMC5, SMC6, SMCHD1, SMCO4,
SMCR8, SMDT1, SMG1, SMG5, SMG6, SMG7, SMG8, SMG9, SMIM1, SMIM10, SMIM10L1, SMIM10L2A, SMIM10L2B, SMIM12, SMIM13, SMIM14, SMIM15, SMIM19, SMIM20, SMIM22, SMIM24, SMIM26, SMIM29, SMIM30, SMIM7,
SMIM8, SMLR1, SMNDC1, SMO, SMOC1, SMOX, SMPD1, SMPD2, SMPD4, SMS, SMTN, SMU1, SMUG1, SMURF1, SMURF2, SMYD2, SMYD3, SMYD4, SMYD5, SNAI1, SNAI2, SNAI3, SNAP23, SNAP29, SNAP47,
SNAPC1, SNAPC2, SNAPC3, SNAPC4, SNAPC5, SNAPIN, SNCG, SND1, SNF8, SNIP1, SNN, SNORC, SNRK, SNRNP200, SNRNP25, SNRNP27, SNRNP35, SNRNP40, SNRNP48, SNRNP70, SNRPA, SNRPA1, SNRPB, SNRPB2, SNRPC,
SNRPD1, SNRPD2, SNRPD3, SNRPE, SNRPF, SNRPG, SNRPN, SNTA1, SNTB1, SNTB2, SNU13, SNUPN, SNURF, SNW1, SNX1, SNX10, SNX11, SNX12, SNX13, SNX14, SNX15, SNX16, SNX17, SNX18, SNX19,
SNX2, SNX21, SNX22, SNX24, SNX25, SNX27, SNX29, SNX3, SNX30, SNX31, SNX33, SNX4, SNX5, SNX6, SNX7, SNX8, SNX9, SOAT1, SOAT2, SOBP, SOCS1, SOCS2, SOCS3, SOCS4, SOCS5,
SOCS6, SOCS7, SOD1, SOD2, SOHLH2, SON, SORBS1, SORBS2, SORBS3, SORD, SORL1, SORT1, SOS1, SOS2, SOSTDC1, SOWAHC, SOWAHD, SOX12, SOX13, SOX18, SOX5, SOX6, SOX7, SOX9, SP1,
SP100, SP110, SP140L, SP2, SP3, SP4, SP5, SP6, SP7, SP9, SPA17, SPACA5, SPACA6, SPACA9, SPAG1, SPAG16, SPAG17, SPAG4, SPAG5, SPAG6, SPAG7, SPAG8, SPAG9, SPARC, SPART,
SPAST, SPATA1, SPATA13, SPATA17, SPATA18, SPATA2, SPATA20, SPATA24, SPATA2L, SPATA33, SPATA4, SPATA6, SPATA7, SPATC1L, SPATS2, SPATS2L, SPC24, SPC25, SPCS1, SPCS2, SPCS3, SPDL1, SPDYC, SPECC1, SPECC1L,
SPEF1, SPEF2, SPEG, SPEN, SPESP1, SPG11, SPG21, SPG7, SPHK1, SPHK2, SPI1, SPICE1, SPIDR, SPIN1, SPIN2B, SPIN3, SPIN4, SPINDOC, SPINK4, SPINK9, SPINT1, SPIRE1, SPIRE2, SPMAP2L, SPMIP4,
SPMIP5, SPMIP6, SPMIP8, SPN, SPNS1, SPOCD1, SPOCK2, SPON2, SPOP, SPOPL, SPOUT1, SPP1, SPPL2A, SPPL2B, SPPL3, SPR, SPRED1, SPRED2, SPRED3, SPRING, SPRR2D, SPRTN, SPRY1, SPRY2, SPRY4,
SPRYD3, SPRYD4, SPRYD7, SPSB1, SPSB2, SPSB3, SPTA1, SPTAN1, SPTB, SPTBN1, SPTBN4, SPTLC1, SPTLC2, SPTLC3, SPTSSA, SPTY2D1, SQLE, SQSTM1, SRA1, SRARP, SRBD1, SRC, SRCAP, SRCIN1, SRD5A1,
SRD5A3, SREBF1, SREBF2, SREK1, SREK1IP1, SRF, SRFBP1, SRGAP1, SRGAP2C, SRGAP3, SRGN, SRI, SRM, SRP14, SRP19, SRP54, SRP68, SRP72, SRP9, SRPK1, SRPK2, SRPRA, SRPRB, SRR, SRRD,
SRRM1, SRRM2, SRRM5, SRRT, SRSF1, SRSF10, SRSF11, SRSF2, SRSF3, SRSF4, SRSF5, SRSF6, SRSF7, SRSF9, SRXN1, SS18, SS18L1, SS18L2, SSB, SSBP1, SSBP2, SSBP3, SSBP4, SSC4D, SSH1,
SSH2, SSH3, SSNA1, SSPOP, SSR1, SSR2, SSR3, SSR4, SSRP1, SSTR5, SSU72, SSUH2, SSX1, SSX2IP, SSX3, ST13, ST18, ST20, ST3GAL1, ST3GAL2, ST3GAL3, ST3GAL4, ST3GAL5, ST3GAL6, ST6GAL1,
ST6GALNAC1, ST6GALNAC3, ST6GALNAC4, ST6GALNAC6, ST7, ST7L, ST8SIA4, ST8SIA6, STAB1, STAG1, STAG2, STAG3, STAM, STAM2, STAMBP, STAP2, STAR, STARD10, STARD13, STARD3, STARD3NL, STARD4, STARD5, STARD6, STARD7,
STARD8, STARD9, STAT1, STAT2, STAT3, STAT5A, STAT5B, STAT6, STAU1, STAU2, STC2, STEAP1, STEAP1B, STEAP2, STEAP3, STEEP1, STIL, STIM1, STIM2, STIMATE, STIMATE-MUSTN1, STING1, STIP1, STK10, STK11,
STK11IP, STK16, STK17A, STK17B, STK24, STK25, STK26, STK3, STK31, STK32B, STK32C, STK33, STK35, STK36, STK38, STK38L, STK39, STK4, STK40, STKLD1, STMN1, STMN3, STMP1, STN1, STOM,
STOML1, STOML2, STON2, STOX1, STPG1, STPG2, STRA6, STRADA, STRADB, STRAP, STRBP, STRIP1, STRIP2, STRN, STRN3, STRN4, STT3A, STT3B, STUB1, STX10, STX11, STX12, STX16, STX16-NPEPL1, STX17,
STX18, STX1A, STX1B, STX2, STX3, STX4, STX5, STX6, STX7, STX8, STXBP1, STXBP2, STXBP3, STXBP4, STXBP5, STXBP6, STYK1, STYX, STYXL1, SUB1, SUCLA2, SUCLG1, SUCLG2, SUCO, SUFU,
SUGCT, SUGP1, SUGP2, SUGT1, SULF1, SULT1A1, SULT1A2, SULT1C2, SULT1C4, SULT2A1, SULT2B1, SULT6B1, SUMF1, SUMF2, SUMO1, SUMO2, SUMO3, SUN1, SUN2, SUOX, SUPT16H, SUPT20H, SUPT3H, SUPT4H1, SUPT5H,
SUPT6H, SUPT7L, SUPV3L1, SURF1, SURF2, SURF4, SURF6, SUSD1, SUSD2, SUSD3, SUSD4, SUSD6, SUV39H1, SUV39H2, SUZ12, SV2A, SVBP, SVEP1, SVIL, SVIP, SVOP, SWAP70, SWI5, SWSAP1, SWT1,
SYAP1, SYBU, SYCE1L, SYCE2, SYCE3, SYCN, SYCP2, SYCP2L, SYDE1, SYDE2, SYF2, SYK, SYMPK, SYN3, SYNC, SYNCRIP, SYNE1, SYNE2, SYNE4, SYNGAP1, SYNGR1, SYNGR2, SYNGR3, SYNGR4, SYNJ1,
SYNJ2, SYNJ2BP, SYNJ2BP-COX16, SYNM, SYNPO2, SYNRG, SYP, SYPL1, SYS1, SYS1-DBNDD2, SYT11, SYT12, SYT17, SYT3, SYT5, SYT7, SYT8, SYTL1, SYVN1, SZRD1, SZT2, TAB1, TAB2, TAB3, TACC1,
TACC2, TACC3, TACO1, TADA1, TADA2B, TADA3, TAF1, TAF10, TAF11, TAF12, TAF13, TAF15, TAF1A, TAF1B, TAF1C, TAF1D, TAF2, TAF3, TAF4, TAF4B, TAF5, TAF5L, TAF6, TAF6L, TAF7,
TAF8, TAF9, TAF9B, TAFA2, TAFA4, TAFA5, TAFAZZIN, TAGLN2, TAL1, TALDO1, TAMALIN, TAMM41, TANC1, TANGO2, TANGO6, TANK, TAOK1, TAOK2, TAOK3, TAP1, TAP2, TAPBP, TAPBPL, TAPT1, TARBP1,
TARBP2, TARDBP, TARS1, TARS2, TARS3, TAS1R1, TAS2R14, TASOR, TASOR2, TASP1, TATDN1, TATDN2, TATDN3, TAX1BP1, TAX1BP3, TBC1D1, TBC1D10A, TBC1D10B, TBC1D12, TBC1D13, TBC1D14, TBC1D15, TBC1D16, TBC1D17, TBC1D19,
TBC1D2, TBC1D20, TBC1D22A, TBC1D22B, TBC1D23, TBC1D24, TBC1D25, TBC1D2B, TBC1D31, TBC1D32, TBC1D4, TBC1D5, TBC1D7, TBC1D8, TBC1D8B, TBC1D9, TBC1D9B, TBCA, TBCB, TBCC, TBCCD1, TBCD, TBCE, TBCEL, TBCK,
TBK1, TBKBP1, TBL1X, TBL1XR1, TBL1Y, TBL2, TBL3, TBP, TBPL1, TBR1, TBX1, TBX15, TBX18, TBX19, TBX2, TBX3, TBX6, TBXA2R, TBXAS1, TC2N, TCAF1, TCAF2C, TCAIM, TCAP, TCEA1,
TCEA2, TCEA3, TCEAL1, TCEAL4, TCEAL8, TCEAL9, TCEANC, TCEANC2, TCERG1, TCF12, TCF15, TCF19, TCF24, TCF25, TCF3, TCF4, TCF7, TCF7L2, TCFL5, TCHP, TCIM, TCIRG1, TCN2, TCOF1, TCP1,
TCP11L1, TCP11L2, TCTA, TCTN1, TCTN2, TCTN3, TDG, TDH, TDP1, TDP2, TDRD3, TDRD7, TDRKH, TDRP, TEAD1, TEAD2, TEAD3, TEAD4, TEC, TECPR1, TECPR2, TECR, TEDC1, TEDC2, TEF,
TEFM, TELO2, TEN1, TENM3, TENT2, TENT4A, TENT4B, TENT5A, TENT5B, TENT5C, TEP1, TEPSIN, TERB1, TERF1, TERF2, TERF2IP, TERT, TES, TESC, TESK1, TESK2, TESMIN, TESPA1, TET1, TET2,
TET3, TEX10, TEX11, TEX14, TEX19, TEX2, TEX22, TEX261, TEX264, TEX30, TEX38, TEX9, TF, TFAM, TFAP2A, TFAP2E, TFAP4, TFB1M, TFB2M, TFCP2, TFCP2L1, TFDP1, TFDP2, TFE3, TFEB,
TFF3, TFG, TFIP11, TFPI, TFPT, TFR2, TFRC, TGDS, TGFA, TGFB1, TGFB2, TGFBI, TGFBR1, TGFBR2, TGFBR3, TGFBRAP1, TGIF1, TGIF2, TGIF2-RAB5IF, TGM2, TGM4, TGOLN2, TGS1, THADA, THAP1,
THAP10, THAP11, THAP12, THAP2, THAP3, THAP4, THAP5, THAP6, THAP7, THAP8, THAP9, THBS1, THBS3, THBS4, THEM4, THEM6, THEMIS2, THG1L, THNSL1, THOC1, THOC2, THOC3, THOC5, THOC6, THOC7,
THOP1, THPO, THRA, THRAP3, THRB, THTPA, THUMPD1, THUMPD2, THUMPD3, THY1, THYN1, TIA1, TIAL1, TICAM1, TICAM2, TICRR, TIFA, TIGAR, TIGD1, TIGD2, TIGD3, TIGD4, TIGD5, TIGD6, TIGD7,
TIMCC, TIMELESS, TIMM10, TIMM10B, TIMM13, TIMM17A, TIMM17B, TIMM21, TIMM22, TIMM23, TIMM23B, TIMM29, TIMM44, TIMM50, TIMM8A, TIMM8B, TIMM9, TIMMDC1, TIMP1, TIMP2, TIMP3, TINAGL1, TINF2, TIPARP, TIPE1,
TIPIN, TIPRL, TIRAP, TJAP1, TJP1, TJP2, TJP3, TK1, TK2, TKFC, TKT, TLCD1, TLCD2, TLCD3A, TLCD3B, TLCD4, TLCD4-RWDD3, TLCD5, TLDC2, TLE1, TLE2, TLE3, TLE4, TLE5, TLE6,
TLK1, TLK2, TLL2, TLN1, TLN2, TLNRD1, TLR1, TLR3, TLR5, TLR6, TLX2, TM2D1, TM2D2, TM2D3, TM4SF1, TM4SF19, TM4SF5, TM6SF2, TM7SF2, TM7SF3, TM9SF1, TM9SF2, TM9SF3, TM9SF4, TMA16,
TMA7, TMBIM1, TMBIM4, TMBIM6, TMC6, TMC7, TMC8, TMCC1, TMCC2, TMCO1, TMCO2, TMCO4, TMCO6, TMED1, TMED10, TMED2, TMED3, TMED4, TMED5, TMED6, TMED7, TMED8, TMED9, TMEM100, TMEM101,
TMEM102, TMEM106A, TMEM106B, TMEM106C, TMEM107, TMEM108, TMEM109, TMEM11, TMEM115, TMEM116, TMEM117, TMEM120A, TMEM120B, TMEM121, TMEM123, TMEM125, TMEM126A, TMEM126B, TMEM127, TMEM128, TMEM129, TMEM131, TMEM131L, TMEM132A, TMEM134,
TMEM135, TMEM138, TMEM139, TMEM140, TMEM141, TMEM143, TMEM144, TMEM145, TMEM147, TMEM14A, TMEM14B, TMEM14C, TMEM150A, TMEM150B, TMEM154, TMEM156, TMEM158, TMEM160, TMEM161A, TMEM161B, TMEM164, TMEM165, TMEM167A, TMEM167B, TMEM168,
TMEM169, TMEM17, TMEM170A, TMEM170B, TMEM175, TMEM177, TMEM179B, TMEM18, TMEM181, TMEM182, TMEM183A, TMEM184A, TMEM184B, TMEM184C, TMEM185A, TMEM185B, TMEM186, TMEM187, TMEM191B, TMEM191C, TMEM192, TMEM198, TMEM200B, TMEM201, TMEM203,
TMEM205, TMEM208, TMEM209, TMEM212, TMEM214, TMEM216, TMEM217, TMEM218, TMEM219, TMEM220, TMEM221, TMEM222, TMEM223, TMEM229B, TMEM230, TMEM231, TMEM232, TMEM234, TMEM237, TMEM238, TMEM242, TMEM243, TMEM245, TMEM247, TMEM248,
TMEM25, TMEM250, TMEM253, TMEM254, TMEM255A, TMEM255B, TMEM256, TMEM256-PLSCR3, TMEM258, TMEM259, TMEM260, TMEM263, TMEM267, TMEM268, TMEM272, TMEM273, TMEM278, TMEM33, TMEM35B, TMEM37, TMEM38A, TMEM38B, TMEM39A, TMEM39B, TMEM41A,
TMEM41B, TMEM42, TMEM43, TMEM44, TMEM45A, TMEM45B, TMEM50A, TMEM50B, TMEM51, TMEM52, TMEM53, TMEM54, TMEM59, TMEM59L, TMEM60, TMEM62, TMEM63A, TMEM63B, TMEM64, TMEM65, TMEM67, TMEM68, TMEM69, TMEM70, TMEM74B,
TMEM79, TMEM80, TMEM82, TMEM86A, TMEM86B, TMEM87A, TMEM87B, TMEM8B, TMEM9, TMEM91, TMEM94, TMEM97, TMEM98, TMEM9B, TMF1, TMLHE, TMOD1, TMOD3, TMPO, TMPPE, TMPRSS3, TMPRSS4, TMPRSS6, TMPRSS9, TMSB10,
TMSB4X, TMT1A, TMT1B, TMTC1, TMTC2, TMTC3, TMTC4, TMUB1, TMUB2, TMX1, TMX2, TMX3, TMX4, TNFAIP1, TNFAIP2, TNFAIP3, TNFAIP8, TNFRSF10A, TNFRSF10B, TNFRSF10C, TNFRSF10D, TNFRSF11A, TNFRSF12A, TNFRSF13C, TNFRSF14,
TNFRSF19, TNFRSF1A, TNFRSF1B, TNFRSF21, TNFRSF25, TNFRSF6B, TNFSF10, TNFSF12, TNFSF13, TNFSF13B, TNFSF14, TNFSF4, TNFSF9, TNIK, TNIP1, TNIP2, TNK1, TNK2, TNKS, TNKS2, TNNC1, TNNC2, TNNI3, TNNI3K, TNNT1,
TNPO1, TNPO2, TNPO3, TNRC18, TNRC6A, TNRC6B, TNRC6C, TNS1, TNS2, TNS3, TOB1, TOB2, TOE1, TOGARAM1, TOLLIP, TOM1, TOM1L1, TOM1L2, TOMM20, TOMM20L, TOMM22, TOMM34, TOMM40, TOMM40L, TOMM5,
TOMM6, TOMM7, TOMM70, TONSL, TOP1, TOP1MT, TOP2A, TOP2B, TOP3A, TOP3B, TOP6BL, TOPBP1, TOPORS, TOR1A, TOR1AIP1, TOR1AIP2, TOR1B, TOR2A, TOR3A, TOR4A, TOX3, TOX4, TP53, TP53BP1, TP53BP2,
TP53I13, TP53I3, TP53INP1, TP53INP2, TP53RK, TP53TG5, TP73, TPBG, TPCN1, TPCN2, TPD52, TPD52L1, TPD52L2, TPGS1, TPGS2, TPI1, TPK1, TPM1, TPM2, TPM3, TPM4, TPMT, TPP1, TPP2, TPPP3,
TPR, TPRA1, TPRG1L, TPRKB, TPRN, TPST1, TPST2, TPT1, TPX2, TRA2A, TRA2B, TRABD, TRABD2A, TRADD, TRAF1, TRAF2, TRAF3, TRAF3IP2, TRAF4, TRAF5, TRAF6, TRAF7, TRAFD1, TRAIP, TRAK1,
TRAK2, TRAM1, TRAM2, TRANK1, TRAP1, TRAPPC1, TRAPPC10, TRAPPC11, TRAPPC12, TRAPPC13, TRAPPC14, TRAPPC2, TRAPPC2B, TRAPPC2L, TRAPPC3, TRAPPC3L, TRAPPC4, TRAPPC5, TRAPPC6A, TRAPPC6B, TRAPPC8, TRAPPC9, TRAV24, TRDMT1, TREH,
TREML2, TRERF1, TREX1, TREX2, TRGV10, TRGV8, TRIAP1, TRIB1, TRIB2, TRIB3, TRIM11, TRIM13, TRIM14, TRIM15, TRIM16, TRIM16L, TRIM2, TRIM21, TRIM23, TRIM24, TRIM25, TRIM26, TRIM27, TRIM28, TRIM29,
TRIM3, TRIM32, TRIM33, TRIM34, TRIM35, TRIM36, TRIM37, TRIM38, TRIM39, TRIM4, TRIM41, TRIM44, TRIM45, TRIM46, TRIM47, TRIM5, TRIM50, TRIM52, TRIM56, TRIM58, TRIM59, TRIM6, TRIM6-TRIM34, TRIM61, TRIM62,
TRIM65, TRIM68, TRIM69, TRIM7, TRIM71, TRIM74, TRIM8, TRIM9, TRIO, TRIOBP, TRIP10, TRIP11, TRIP12, TRIP13, TRIP4, TRIP6, TRIQK, TRIR, TRIT1, TRMO, TRMT1, TRMT10A, TRMT10B, TRMT10C, TRMT11,
TRMT112, TRMT13, TRMT1L, TRMT2A, TRMT44, TRMT5, TRMT6, TRMT61A, TRMT61B, TRMU, TRNAU1AP, TRNP1, TRNT1, TRO, TROAP, TRPA1, TRPC1, TRPC4AP, TRPM4, TRPM7, TRPS1, TRPT1, TRPV2, TRPV3, TRPV4,
TRRAP, TRUB1, TRUB2, TSACC, TSC1, TSC2, TSC22D1, TSC22D2, TSC22D3, TSC22D4, TSEN15, TSEN2, TSEN34, TSEN54, TSFM, TSG101, TSGA10, TSHZ1, TSKS, TSKU, TSLIG1, TSLIG2, TSLIG3A, TSLIG3B, TSLIG3C,
TSLP, TSN, TSNARE1, TSNAX, TSNAX-DISC1, TSNAXIP1, TSPAN1, TSPAN10, TSPAN12, TSPAN13, TSPAN14, TSPAN15, TSPAN17, TSPAN3, TSPAN31, TSPAN32, TSPAN33, TSPAN4, TSPAN6, TSPAN7, TSPAN8, TSPAN9, TSPO, TSPOAP1, TSPYL1,
TSPYL2, TSPYL4, TSPYL6, TSR1, TSR2, TSR3, TSSC4, TSSK3, TSSK6, TST, TSTD2, TSTD3P, TTBK2, TTC1, TTC12, TTC13, TTC14, TTC16, TTC17, TTC19, TTC21A, TTC21B, TTC23, TTC23L, TTC24,
TTC27, TTC28, TTC3, TTC31, TTC32, TTC33, TTC38, TTC39A, TTC39B, TTC39C, TTC4, TTC5, TTC6, TTC7A, TTC8, TTC9C, TTF1, TTF2, TTI1, TTI2, TTK, TTL, TTLL1, TTLL11, TTLL12,
TTLL13, TTLL4, TTLL5, TTLL6, TTLL7, TTLL9, TTPAL, TTR, TTYH1, TTYH2, TTYH3, TUB, TUBA1A, TUBA1B, TUBA1C, TUBA4A, TUBA4B, TUBAL3, TUBB, TUBB2A, TUBB2B, TUBB3, TUBB4B, TUBB6, TUBD1,
TUBE1, TUBG1, TUBG2, TUBGCP2, TUBGCP3, TUBGCP4, TUBGCP5, TUBGCP6, TUFM, TUFT1, TULP2, TULP3, TULP4, TUSC2, TUSC3, TUT1, TUT4, TUT7, TVP23B, TVP23C, TWF1, TWF2, TWNK, TWSG1, TXLNA,
TXLNG, TXN, TXN2, TXNDC11, TXNDC12, TXNDC15, TXNDC16, TXNDC17, TXNDC2, TXNDC5, TXNDC9, TXNIP, TXNL1, TXNL4A, TXNL4B, TXNRD1, TXNRD2, TXNRD3, TYK2, TYMP, TYMS, TYRO3, TYSND1, TYW1, TYW1B,
TYW2, TYW3, TYW5, TZMP1, U2AF1, U2AF1L4, U2AF2, U2SURP, UACA, UAP1, UAP1L1, UBA1, UBA2, UBA3, UBA5, UBA52, UBA6, UBA7, UBAC1, UBAC2, UBALD1, UBALD2, UBAP1, UBAP2, UBAP2L,
UBASH3B, UBB, UBC, UBE2A, UBE2B, UBE2C, UBE2D1, UBE2D2, UBE2D3, UBE2D4, UBE2E1, UBE2E2, UBE2E3, UBE2F, UBE2F-SCLY, UBE2G1, UBE2G2, UBE2H, UBE2I, UBE2J1, UBE2J2, UBE2K, UBE2L3, UBE2L5, UBE2L6,
UBE2M, UBE2N, UBE2O, UBE2Q1, UBE2Q2, UBE2Q2P16, UBE2R2, UBE2S, UBE2T, UBE2V1, UBE2V2, UBE2W, UBE2Z, UBE3A, UBE3B, UBE3C, UBE3D, UBE4A, UBE4B, UBFD1, UBIAD1, UBL4A, UBL5, UBL7, UBLCP1,
UBN1, UBN2, UBOX5, UBP1, UBQLN1, UBQLN2, UBQLN4, UBR1, UBR2, UBR3, UBR4, UBR5, UBR7, UBTD1, UBTD2, UBTF, UBXN1, UBXN10, UBXN11, UBXN2A, UBXN2B, UBXN4, UBXN6, UBXN7, UBXN8,
UCHL3, UCHL5, UCK1, UCK2, UCKL1, UCP1, UCP2, UEVLD, UFC1, UFD1, UFL1, UFM1, UFSP1, UFSP2, UGCG, UGDH, UGGT1, UGGT2, UGP2, UGT2A3, UGT2B10, UGT2B4, UGT2B7, UGT8, UHMK1,
UHRF1, UHRF2, UIMC1, ULBP1, ULBP2, ULK1, ULK3, ULK4, UMAD1, UMPS, UNC119, UNC119B, UNC13B, UNC13D, UNC45A, UNC50, UNC5B, UNC79, UNC93A, UNC93B1, UNG, UNK, UNKL, UPF1, UPF2,
UPF3A, UPF3B, UPK3BL1, UPP1, UPP2, UPRT, UQCC1, UQCC2, UQCC3, UQCC4, UQCC5, UQCC6, UQCR10, UQCR11, UQCRB, UQCRC1, UQCRC2, UQCRH, UQCRQ, URB1, URB2, URGCP, URGCP-MRPS24, URI1, URM1,
UROC1, UROD, UROS, USB1, USE1, USF1, USF2, USF3, USH1C, USH1G, USHBP1, USO1, USP1, USP10, USP11, USP12, USP13, USP14, USP15, USP16, USP18, USP19, USP2, USP20, USP21,
USP22, USP24, USP25, USP27X, USP28, USP3, USP30, USP31, USP32, USP33, USP34, USP35, USP36, USP37, USP38, USP39, USP4, USP40, USP42, USP43, USP44, USP45, USP46, USP47, USP48,
USP49, USP5, USP51, USP53, USP54, USP6NL, USP7, USP8, USP9X, USPL1, UTP11, UTP14A, UTP15, UTP18, UTP20, UTP23, UTP25, UTP3, UTP4, UTP6, UTRN, UTS2B, UVRAG, UVSSA, UXS1,
UXT, VAC14, VAMP1, VAMP2, VAMP3, VAMP4, VAMP5, VAMP7, VAMP8, VANGL1, VANGL2, VAPA, VAPB, VARS1, VARS2, VASH2, VASN, VASP, VAT1, VAV1, VAV2, VAV3, VAX2, VBP1, VCF1,
VCF2, VCL, VCP, VCPIP1, VCPKMT, VCX, VDAC1, VDAC2, VDAC3, VDR, VEGFA, VEGFB, VEPH1, VEZF1, VEZT, VGF, VGLL4, VHL, VIL1, VILL, VIM, VIPAS39, VIRMA, VKORC1, VKORC1L1,
VLDLR, VMA12, VMA21, VMA22, VMAC, VMP1, VNN1, VNN3P, VOPP1, VPS11, VPS13A, VPS13B, VPS13C, VPS13D, VPS16, VPS18, VPS25, VPS26A, VPS26B, VPS26C, VPS28, VPS29, VPS33A, VPS33B, VPS35,
VPS35L, VPS36, VPS37A, VPS37B, VPS37C, VPS37D, VPS39, VPS41, VPS45, VPS4A, VPS4B, VPS50, VPS51, VPS52, VPS53, VPS54, VPS72, VPS8, VPS9D1, VRK1, VRK2, VRK3, VRTN, VSIG10, VSIG10L,
VSIR, VSNL1, VSTM4, VSTM5, VTA1, VTI1A, VTI1B, VTN, VWA1, VWA5A, VWA5B2, VWA7, VWA8, VWCE, VXN, WAC, WAPL, WARS1, WARS2, WAS, WASF1, WASF2, WASF3, WASHC2A, WASHC2C,
WASHC3, WASHC4, WASHC5, WASL, WBP1, WBP11, WBP1L, WBP2, WBP4, WDCP, WDFY1, WDFY2, WDFY3, WDHD1, WDPCP, WDR1, WDR11, WDR12, WDR13, WDR18, WDR19, WDR20, WDR24, WDR25, WDR26,
WDR27, WDR3, WDR31, WDR33, WDR35, WDR36, WDR37, WDR4, WDR41, WDR43, WDR44, WDR45, WDR45B, WDR46, WDR47, WDR48, WDR5, WDR53, WDR54, WDR55, WDR59, WDR5B, WDR6, WDR62, WDR64,
WDR7, WDR70, WDR73, WDR74, WDR75, WDR76, WDR77, WDR81, WDR82, WDR83, WDR83OS, WDR87, WDR89, WDR90, WDR91, WDR93, WDSUB1, WDTC1, WEE1, WFDC3, WFIKKN1, WFS1, WHAMM, WHR1, WHRN,
WIPF2, WIPF3, WIPI1, WIPI2, WIZ, WNK1, WNK2, WNK4, WNT10A, WNT10B, WNT11, WNT2B, WNT3, WNT5B, WNT9A, WNT9B, WRAP53, WRAP73, WRN, WRNIP1, WSB1, WSB2, WSCD2, WT1, WTAP,
WTIP, WWC1, WWC2, WWC3, WWOX, WWP1, WWP2, WWTR1, XAB2, XAF1, XBP1, XG, XIAP, XK, XKR9, XPA, XPC, XPNPEP1, XPNPEP2, XPNPEP3, XPO1, XPO4, XPO5, XPO6, XPO7,
XPOT, XPR1, XRCC1, XRCC2, XRCC3, XRCC4, XRCC5, XRCC6, XRN1, XRN2, XRRA1, XTBD1, XXYLT1, XYLB, XYLT1, XYLT2, YAE1, YAF2, YAP1, YARS1, YARS2, YBEY, YBX1, YBX3, YDJC,
YEATS2, YEATS4, YES1, YIF1A, YIF1B, YIPF1, YIPF2, YIPF3, YIPF4, YIPF5, YIPF6, YIPF7, YJU2, YJU2B, YKT6, YLPM1, YME1L1, YOD1, YPEL1, YPEL2, YPEL3, YPEL5, YRDC, YTHDC1, YTHDC2,
YTHDF1, YTHDF2, YTHDF3, YWHAB, YWHAE, YWHAG, YWHAH, YWHAQ, YWHAZ, YY1, YY1AP1, ZAR1L, ZBED1, ZBED11, ZBED3, ZBED4, ZBED5, ZBED6, ZBED8, ZBED8L, ZBTB1, ZBTB10, ZBTB11, ZBTB12, ZBTB14,
ZBTB17, ZBTB18, ZBTB2, ZBTB20, ZBTB21, ZBTB22, ZBTB24, ZBTB25, ZBTB26, ZBTB3, ZBTB33, ZBTB34, ZBTB35, ZBTB37, ZBTB38, ZBTB39, ZBTB4, ZBTB40, ZBTB41, ZBTB42, ZBTB43, ZBTB44, ZBTB45, ZBTB46, ZBTB47,
ZBTB48, ZBTB49, ZBTB5, ZBTB6, ZBTB7A, ZBTB7B, ZBTB8A, ZBTB9, ZC2HC1A, ZC2HC1C, ZC3H10, ZC3H11A, ZC3H12A, ZC3H12C, ZC3H12D, ZC3H13, ZC3H14, ZC3H15, ZC3H18, ZC3H3, ZC3H4, ZC3H6, ZC3H7A, ZC3H7B, ZC3H8,
ZC3HAV1, ZC3HAV1L, ZC3HC1, ZC4H2, ZCCHC10, ZCCHC14, ZCCHC17, ZCCHC2, ZCCHC24, ZCCHC4, ZCCHC7, ZCCHC8, ZCCHC9, ZCRB1, ZCWPW1, ZCWPW2, ZDHHC1, ZDHHC11, ZDHHC12, ZDHHC13, ZDHHC14, ZDHHC16, ZDHHC17, ZDHHC18, ZDHHC2,
ZDHHC20, ZDHHC21, ZDHHC24, ZDHHC3, ZDHHC4, ZDHHC5, ZDHHC6, ZDHHC7, ZDHHC8, ZDHHC9, ZEB1, ZEB2, ZER1, ZFAND1, ZFAND2A, ZFAND2B, ZFAND3, ZFAND4, ZFAND5, ZFAND6, ZFAT, ZFC3H1, ZFHX2, ZFHX3, ZFP1,
ZFP14, ZFP2, ZFP30, ZFP36, ZFP36L1, ZFP36L2, ZFP37, ZFP41, ZFP62, ZFP64, ZFP69, ZFP69B, ZFP82, ZFP90, ZFP91, ZFP91-CNTF, ZFPL1, ZFPM1, ZFPM2, ZFR, ZFTA, ZFTRAF1, ZFX, ZFY, ZFYVE1,
ZFYVE16, ZFYVE19, ZFYVE21, ZFYVE26, ZFYVE27, ZFYVE28, ZFYVE9, ZG16B, ZGPAT, ZGRF1, ZHX1, ZHX1-C8orf76, ZHX2, ZHX3, ZIC2, ZIK1, ZIM2, ZKSCAN1, ZKSCAN2, ZKSCAN3, ZKSCAN4, ZKSCAN5, ZKSCAN7, ZKSCAN8, ZMAT1,
ZMAT2, ZMAT3, ZMAT5, ZMIZ1, ZMIZ2, ZMPSTE24, ZMYM1, ZMYM2, ZMYM3, ZMYM4, ZMYM5, ZMYM6, ZMYND11, ZMYND12, ZMYND15, ZMYND19, ZMYND8, ZNF10, ZNF100, ZNF101, ZNF106, ZNF107, ZNF112, ZNF114, ZNF117,
ZNF12, ZNF121, ZNF133, ZNF134, ZNF136, ZNF138, ZNF14, ZNF140, ZNF142, ZNF143, ZNF146, ZNF148, ZNF155, ZNF16, ZNF160, ZNF165, ZNF169, ZNF17, ZNF174, ZNF175, ZNF177, ZNF18, ZNF180, ZNF181, ZNF182,
ZNF184, ZNF185, ZNF189, ZNF19, ZNF195, ZNF197, ZNF2, ZNF20, ZNF200, ZNF202, ZNF205, ZNF207, ZNF208, ZNF211, ZNF212, ZNF213, ZNF214, ZNF215, ZNF217, ZNF219, ZNF221, ZNF222, ZNF223, ZNF224, ZNF225,
ZNF226, ZNF227, ZNF229, ZNF23, ZNF230, ZNF232, ZNF233, ZNF234, ZNF235, ZNF236, ZNF24, ZNF248, ZNF25, ZNF250, ZNF251, ZNF253, ZNF254, ZNF256, ZNF257, ZNF26, ZNF260, ZNF263, ZNF264, ZNF266, ZNF267,
ZNF268, ZNF273, ZNF274, ZNF275, ZNF276, ZNF277, ZNF28, ZNF280A, ZNF280B, ZNF280C, ZNF280D, ZNF281, ZNF282, ZNF283, ZNF284, ZNF285, ZNF286A, ZNF286B, ZNF292, ZNF296, ZNF3, ZNF30, ZNF300, ZNF302, ZNF304,
ZNF311, ZNF316, ZNF317, ZNF318, ZNF319, ZNF32, ZNF320, ZNF321P, ZNF322, ZNF324, ZNF324B, ZNF326, ZNF329, ZNF331, ZNF333, ZNF334, ZNF335, ZNF337, ZNF33A, ZNF33B, ZNF34, ZNF341, ZNF343, ZNF345, ZNF346,
ZNF347, ZNF35, ZNF350, ZNF354A, ZNF354B, ZNF358, ZNF362, ZNF367, ZNF37A, ZNF382, ZNF383, ZNF384, ZNF385A, ZNF385C, ZNF391, ZNF394, ZNF395, ZNF396, ZNF397, ZNF398, ZNF404, ZNF407, ZNF408, ZNF41, ZNF410,
ZNF414, ZNF416, ZNF417, ZNF418, ZNF419, ZNF420, ZNF425, ZNF426, ZNF428, ZNF429, ZNF43, ZNF430, ZNF431, ZNF432, ZNF433, ZNF436, ZNF438, ZNF439, ZNF44, ZNF440, ZNF441, ZNF442, ZNF443, ZNF444, ZNF445,
ZNF446, ZNF449, ZNF45, ZNF451, ZNF460, ZNF461, ZNF468, ZNF473, ZNF48, ZNF480, ZNF483, ZNF484, ZNF485, ZNF486, ZNF487, ZNF488, ZNF490, ZNF491, ZNF493, ZNF496, ZNF497, ZNF500, ZNF501, ZNF502, ZNF503,
ZNF507, ZNF510, ZNF511, ZNF511-PRAP1, ZNF512, ZNF512B, ZNF513, ZNF514, ZNF516, ZNF517, ZNF518A, ZNF518B, ZNF519, ZNF521, ZNF524, ZNF525, ZNF526, ZNF527, ZNF528, ZNF529, ZNF530, ZNF540, ZNF541, ZNF543, ZNF544,
ZNF546, ZNF547, ZNF548, ZNF549, ZNF550, ZNF551, ZNF552, ZNF554, ZNF555, ZNF556, ZNF557, ZNF558, ZNF559, ZNF561, ZNF562, ZNF563, ZNF564, ZNF565, ZNF566, ZNF567, ZNF568, ZNF569, ZNF57, ZNF570, ZNF571,
ZNF572, ZNF573, ZNF574, ZNF575, ZNF576, ZNF579, ZNF580, ZNF581, ZNF582, ZNF583, ZNF584, ZNF585A, ZNF585B, ZNF586, ZNF587, ZNF587B, ZNF589, ZNF592, ZNF593, ZNF594, ZNF595, ZNF596, ZNF597, ZNF598, ZNF599,
ZNF600, ZNF605, ZNF606, ZNF607, ZNF608, ZNF609, ZNF610, ZNF611, ZNF613, ZNF614, ZNF615, ZNF616, ZNF618, ZNF619, ZNF620, ZNF621, ZNF622, ZNF623, ZNF624, ZNF625, ZNF625-ZNF20, ZNF626, ZNF627, ZNF628, ZNF629,
ZNF630, ZNF638, ZNF639, ZNF641, ZNF644, ZNF646, ZNF648, ZNF649, ZNF652, ZNF653, ZNF654, ZNF655, ZNF658, ZNF66, ZNF660, ZNF664, ZNF665, ZNF668, ZNF669, ZNF670, ZNF670-ZNF695, ZNF671, ZNF672, ZNF674, ZNF675,
ZNF677, ZNF678, ZNF680, ZNF681, ZNF682, ZNF684, ZNF687, ZNF688, ZNF689, ZNF69, ZNF691, ZNF692, ZNF695, ZNF696, ZNF697, ZNF699, ZNF7, ZNF70, ZNF700, ZNF701, ZNF703, ZNF704, ZNF706, ZNF707, ZNF708,
ZNF709, ZNF71, ZNF710, ZNF711, ZNF713, ZNF714, ZNF717, ZNF718, ZNF721, ZNF724, ZNF726, ZNF728, ZNF730, ZNF736, ZNF737, ZNF738, ZNF74, ZNF740, ZNF746, ZNF747, ZNF749, ZNF75A, ZNF75D, ZNF76, ZNF761,
ZNF763, ZNF764, ZNF765, ZNF766, ZNF768, ZNF77, ZNF770, ZNF771, ZNF772, ZNF773, ZNF774, ZNF775, ZNF776, ZNF778, ZNF780A, ZNF780B, ZNF781, ZNF782, ZNF783, ZNF784, ZNF785, ZNF786, ZNF787, ZNF788P, ZNF789,
ZNF79, ZNF790, ZNF791, ZNF792, ZNF799, ZNF8, ZNF800, ZNF805, ZNF808, ZNF81, ZNF813, ZNF816, ZNF821, ZNF823, ZNF827, ZNF829, ZNF83, ZNF830, ZNF836, ZNF837, ZNF839, ZNF84, ZNF841, ZNF843, ZNF844,
ZNF845, ZNF846, ZNF85, ZNF850, ZNF852, ZNF853, ZNF860, ZNF862, ZNF865, ZNF875, ZNF878, ZNF879, ZNF888, ZNF891, ZNF90, ZNF91, ZNF92, ZNF93, ZNFX1, ZNG1A, ZNG1B, ZNG1C, ZNG1E, ZNHIT1, ZNHIT2,
ZNHIT3, ZNHIT6, ZNRD2, ZNRF1, ZNRF2, ZNRF3, ZPR1, ZRANB2, ZRANB3, ZRSR2, ZSCAN10, ZSCAN12, ZSCAN16, ZSCAN2, ZSCAN20, ZSCAN21, ZSCAN22, ZSCAN23, ZSCAN25, ZSCAN26, ZSCAN29, ZSCAN30, ZSCAN31, ZSCAN32, ZSCAN5A,
ZSCAN9, ZSWIM1, ZSWIM3, ZSWIM4, ZSWIM5, ZSWIM6, ZSWIM7, ZSWIM8, ZSWIM9, ZUP1, ZW10, ZWILCH, ZWINT, ZXDB, ZXDC, ZYG11A, ZYG11B, ZYX, ZZEF1, ZZZ3
